Organism: Sus scrofa
Source: Gene Ontology annotations
Aspect: molecular function
Evidence codes: IEA electronic annotation

Genes annotated directly (1):
- SART3 (spliceosome associated factor 3, U4/U6 recycling protein): enables, IEA

GO term: U6atac snRNA binding
Binding to a U6atac small nuclear RNA (U6atac snRNA).
Identifier: GO:0030624
Parent terms: is a snRNA binding
